microRNA set: Pbxip1
Species: Mus musculus
Database: miEAA, miRTarBase mature

microRNAs (11):
- mmu-miR-150-5p
- mmu-miR-290a-5p
- mmu-miR-292a-5p
- mmu-miR-301b-3p
- mmu-miR-3083-5p
- mmu-miR-3110-5p
- mmu-miR-484
- mmu-miR-5123
- mmu-miR-5125
- mmu-miR-5127
- mmu-miR-762
